# NONMMUG008343

Organism: Mus musculus
Source: miEAA, NPInter mature

microRNAs (10):
- mmu-miR-501-3p
- mmu-miR-423-3p
- mmu-miR-215-5p
- mmu-miR-449c-5p
- mmu-miR-192-5p
- mmu-miR-186-5p
- mmu-miR-449a-5p
- mmu-miR-34b-5p
- mmu-miR-449b
- mmu-miR-34c-5p
